# MAJOR AFFECTIVE DISORDER 1

Organism: Homo sapiens
Source: Enrichr library DisGeNET
Set type: genes associated with a disease
Resource: https://www.disgenet.org

Genes (73):
ABCG1, ANK3, BDNF, BPI, BRD1, CHRFAM7A, CLOCK, COMT, CRH, CUX2, DAO, DAOA, DAOA-AS1, DCLK1, DDC, DGKH, DMPK, DNAH8, DRD2, DRD3, DRD4, DRD5, DTNBP1, ERBB4, ERDA1,
EVC, GAD1, GPR78, GPRC5C, GPRC5D, GRM3, GSK3B, HIP1R, HLA-C, HTR2A, HTR3A, HTR3B, HTR7, IGF1, IMPA2, IMPACT, ITGA9, KCNN3, KCNQ2, MAGI1, MAGI2, MAOA, MCHR1, MCHR2, MLC1,
NCAM1, NOTCH4, NPL, NR3C1, P2RX7, PBRM1, PFKL, PHETA1, PIP4K2A, PRKCZ, PRPF6, S100B, SLC25A4, SLC6A3, SLC6A4, SSTR5, TACR1, TCF4, TH, TPH2, VWA8, WFS1, ZNF804A
